Organism: Homo sapiens
Source: Enrichr library Rummagene kinases
Set type: gene sets mined from supplementary tables of open-access papers
Resource: https://rummagene.com/

Genes (360):
GRAMD1B HNMT PRDM1 NFATC4 SOX15 FOXP2 SLC44A4 FAM222A MORC2 FAM3B LRRC52 KLHL33 RASSF1 ARHGAP27 ANKS1B MYCBPAP STARD10 CD300A ALX1 SULT2A1 CCRL2 ARHGAP45 M1AP TNXA CD300LG
LIMCH1 SCOC IL23A TTC6 PYCARD CCDC80 CCDC181 CCDC88C EID3 GSTO2 HPDL NPY4R2 FOXK1 BCL11B SLFN12L NAPRT SBSPON AKR7L TCEAL7 COL1A2 CCL28 AGAP1 TCP11 KCNJ16 DRD4
SORBS2 GSDMD AIRE ACVR1B ABAT CDX4 SEMA6C PAX8 FDFT1 TCF4 SCGB3A1 LY75 EBF2 CAVIN3 IGFBP7 ANKRD33 VPS13D SLC12A8 DDR1 TFF1 ERLN TNXB RASGEF1A FAM50B PSAPL1
FBXO47 SLC25A45 CHRNB1 PTPRN2 INHA EIF4E3 NINJ2 CLEC14A SRCIN1 LY75-CD302 PLEKHB1 KAZALD1 LGALS2 USH1C PDLIM1 COL11A2 RAPGEF5 GATA4 NHSL3 RHOH HAPLN4 PTH1R CFLAR TBC1D14 DNAH10
RFX8 KCNMB3 PDE4D MFAP4 GASK1B SMAD3 AKR7A3 SFRP2 TFR2 ABCB4 CYTH1 DOCK2 CLU ZFP36L1 SLC15A3 PRRT1 ASIP C1QL3 SHANK2 CRYGN CYTL1 SATB2 MRGPRF CSRP1 VILL
TRANK1 NPY4R MX2 HVCN1 CRYBG2 SMIM22 KLHL31 WNT5A CHFR BCL6B DENND2D PCYT1B HHEX HHIPL1 SH3TC1 FABP7 GJD3 CMKLR1 REC8 PITX1 HSPB9 GNG3 MYO1C ACP5 LIMK1
PRKAG2 MOG EFEMP2 BTBD10 ALS2CL SLN RNF19A ANTXR2 ZSCAN10 GNA12 KLB GNE JAKMIP1 HSD17B2 KCP ATPAF1 MAP3K11 UTS2B MDFIC MYBPC2 TBX6 RNF39 ADAMTS4 BST1 BNC1
RXFP1 CDX1 DNHD1 GATA2 SENP8 FMOD FOXP4 ITM2C ELF5 SPEG KCNAB3 STAT6 SRC PTPRU PLAC8 WT1 SGK2 PRR5 CPQ ZC3HAV1L SHISAL2A PALM2AKAP2 IGF2BP1 SLFN12 TMEM72
SFSWAP PTPN21 SLC7A4 RGS22 VAMP5 FBXO17 FAM171A2 MX1 GRAMD2B ADGRD1 TMEM88 SCRG1 CBFA2T3 APOB APBB1 NRIP2 TNFSF13 ARID5B FURIN MYH2 PEAR1 NFAM1 MUC1 SLC25A25 BRD2
SLC16A3 ANXA6 NSMF ALOX12 CEP85L ACSF2 APOA1 ABR CDHR2 CAPG RIPPLY3 MCF2L GPR75-ASB3 NRROS EGFL8 LAG3 TINAGL1 CLIP4 LRRC34 ADCY10 KIF17 EXPH5 CYP2R1 HNF4A NADK
CUX1 RSPH9 F7 PROCA1 GAREM2 ARL11 PRKAR1B TMED6 RIF1 RUSC1 CFAP44 MTNR1B FILIP1 APBB1IP MTCL1 ELMO3 ADAMTSL2 SLC17A9 RNF225 FABP1 ARHGAP24 PELI3 HDAC9 PIPOX AKAP12
GPX7 NOSTRIN TMEM190 ATP13A4 GRHL3 PCOLCE ASB3 ZNF532 NRP2 RASSF9 FGF18 S100A6 KIRREL3 B3GALT4 SLC49A3 P2RX7 GDNF MSX1 GIPC2 RGS12 AKR7A2 IFNGR2 UPB1 GABBR1 RBPMS
SOSTDC1 RING1 KAZN RASA3 HNF1A DLGAP2 TRIM54 CST6 CRYGD NR4A2 CLDN9 FKBP11 TOX2 TMEM106A COL1A1 PACSIN1 LTBR ANXA2R MACROH2A1 SBNO2 PBX1 SESN3 RGN APOLD1 CMTM2
ENKUR COL16A1 ADGRA1 LFNG EYA1 PHLDB2 PRICKLE2 ALPK2 GMEB1 FZD5 EVC2 KCNE3 HYAL2 ASAP3 SEMA4A SLC43A2 RIPOR3 GAL3ST4 TNFRSF25 TBC1D1 PACSIN2 DOC2A ZFP42 HOXB1 FERMT1
LTBP3 FAM111A LEKR1 TRAPPC9 ACOT7 RPH3AL SYT8 IGDCC4 RBM47 TMEM278

Set: PMC10261899-mmc3.xlsx-Table S2D-TEC DMRs-Unnamed 46 TEC
Study: PMC10261899
